positive regulation of osteoblast differentiation
Mus musculus, miEAA, miRPathDB GO Biological process mature

microRNAs (6):
mmu-miR-125b-2-3p mmu-miR-148a-3p mmu-miR-148b-3p mmu-miR-152-3p mmu-miR-1960 mmu-miR-201-5p
